Organism: Mus musculus
Source: CellMarker 2.0
Tissue: Ovary
Condition: normal

Marker genes (1):
- Ly6a (lymphocyte antigen 6 family member A): experiment (PMID 22914315)

Cell type: Ovarian surface epithelial cell, Ovary
Cell Ontology: CL:2000064
Papers: The mouse ovarian surface epithelium contains a population of LY6A (SCA-1) expressing progenitor cells that are regulated by ovulation-associated factors. Biology of reproduction 2012 (PMID 22914315)
